Organism: Homo sapiens
Source: ChEA3 tissue library, innate immunity
Content: genes co-expressed with the factor in samples of this tissue

Co-expressed genes (300):
KIAA2013, SSBP4, UBAC1, PHETA1, NELFB, RABL6, IER5L, FAM78A, P2RY11, FKBP8, ABHD17A, TWF2, GAS2L1, MAP1S, RNPEPL1, CENPB, SH3BP1, WIPI2, TMEM250, CTDNEP1, PWWP2B, C8orf58, CEBPA, GIPC1, SPI1,
LZTS2, ENG, LYL1, DNAJC5, GNAI2, GNB2, TPRG1L, TSPAN15, MBD3, ZNF219, FHOD1, TMEM129, FNDC10, CORO1B, DOK1, SLC16A3, SH2B1, STK32C, GPX1, PHF23, UBTD1, TMEM259, RGL2, LRFN4, PLCB3,
RFNG, SMAD6, PPM1M, EXOC3, ZFYVE19, INO80E, KREMEN2, ENTR1, PLEKHO2, HOMER3, EPN1, PAQR4, CTDSP1, PPP1R12C, IFFO1, PICK1, CMTM3, ABHD8, CD151, RPSAP22, CTBP1, PGP, LYPLA2, PKN1, MXD4,
PDXK, TRIM65, ENKD1, PRSS36, TADA3, BRI3, RENBP, TPBGL, NISCH, KLF16, TRAPPC14, TMEM203, LDB1, TMEM86A, AP1B1, EEPD1, AMDHD2, PHC2, FAM151A, AP2M1, CAMK1, ADORA3, RXRA, DOK2, ZNF205,
RNF166, RGS10, C8orf82, BAX, ESRRA, PLA2G15, TPD52L2, ARRB2, TRIM47, CERK, IRF2BP1, ZNF865, SH3TC1, STUB1, AP2A2, AP2S1, SLC66A2, TMEM37, KLHL22, DAGLB, FAM20C, GAL3ST4, ALDH16A1, ADCK2, SART1,
DCAF15, PPP1R37, SFXN3, TSC22D4, CLTA, MGAT4B, BTBD6, CSK, SORBS3, WDR81, ARL6IP4, SCAMP4, MIR1199, RAB3IL1, ZNF629, PGAP6, VEGFB, SLC8B1, PPP6R2, ARRDC2, ABHD12, SH3GL1, PITHD1, PLEK2, RAB1B,
CD81, SLC7A8, PTGES2, GRK2, CALHM2, SUMO3, REEP4, CLTB, CLCN7, NCKAP5L, GGA1, CXXC5, CHST13, LMNA, TUBGCP2, NAGPA, UAP1L1, RING1, SLC2A8, BRICD5, RIN1, TLE5, TMUB1, POLD1, APOBR,
CFL1, ADAP2, RASAL1, CAPNS1, TFEB, ARPC4, PIP5K1C, ARPC1B, PTPA, ARHGAP4, AGPAT2, PFN1, HDAC10, KIF1C, LGALS1, DUS1L, MED22, EMC10, ULK3, PTDSS2, TOR4A, ANKRD13D, PRELID3A, CISD3, RALY,
CEMP1, KCTD17, PINK1, CHPF2, PRADC1, MAP7D1, AC090505.5, FADD, VASH1, SNAI3, TGFBI, STK11, SLC66A1, NIBAN2, UBL4A, PRKACA, TEF, TREML1, PCP2, FZD2, CC2D1A, NPEPL1, MBD4, FAM156B, DDAH2,
DBNDD2, TATDN2, UBE2M, SIPA1, CCDC106, TRIP6, TRAPPC12, RNF135, CSNK1G2, EVA1B, ITPK1, SHARPIN, RIN3, ANAPC2, TAOK2, CCDC61, TPRN, NACC1, HPS1, TRIM28, AP2A1, TESK1, B3GAT3, C3orf62, MOGS,
USF2, ANKH, VPS18, URM1, WAS, GSN, KIAA0930, ATOSB, CPTP, AGAP3, KIFC3, PIGQ, CARD9, MERTK, ABI3, VAMP8, EML3, MIER2, TNFSF12, TMEM102, ITGB5, GRAMD4, NME4, APMAP, IL17RC,
CFAP184, CORO7, LEMD2, SPR, FAM234A, DPP7, CH507-9B2.3, ZNF524, SSH3, IRF3, ZBTB7B, C11orf68, SLC37A4, IMPDH1, ATP6V0C, MAP3K11, HTRA1, TAF6L, SETD3, BTBD2, SLC4A2, DEXI, MAN2B1, SAMD1, NCF4

Transcription factor: ZNF768 (zinc finger protein 768)
